# aggregates

Organism: Homo sapiens
Source: Harmonizome dataset Phosphosite Textmining Biological Term Annotations
Set type: biological term
Association: protein-biological term associations by occurrence of biological term in abstracts of publications describing phosphosite on protein
Measurement: association by text-mining

Genes (38):
AKT1 ANXA2 APP ATM BAD CFL1 CRYAB EGFR EWSR1 GSK3B H2AX HDAC6 HSPB1 HSPB6 HTT KRT18 KRT8 LMNA LRP6 MAPK1 MAPK3 MAPT MYL12B NEFL NOS3
PRKCG PSMC5 PTK2 SNCA SNCAIP SQSTM1 SRC STIM1 TARDBP TNKS TP53 TP53BP1 VIM
